MP_INCREASED_SPLEEN_GERMINAL_CENTER_SIZE
Mus musculus, MSigDB 2026.2.Mm, Mammalian Phenotype Ontology

greater size of spleen secondary B follicles where rapid B-cell proliferation, somatic hypermutation, and selection for antigen binding occurs

Exact source: MP:0008483

Members (22):
S1pr2 Becn1 Ptpn22 Bank1 Ociad1 Mapkapk2 Tnfrsf21 Efhd2 Fcamr St3gal2 Pkn1 Lgals9 Tnfsf13 Cd209a Mir146 Rgs13 Tnfrsf13b Ncoa3 Tyrobp Fgfr2 Scarf1 St6galnac2
